# SIMPINICLINE

Organism: Homo sapiens
Source: DGIdb

Targets (4):
- CHRNA3 (cholinergic receptor nicotinic alpha 3 subunit): agonist; ChEMBL
- CHRNA4 (cholinergic receptor nicotinic alpha 4 subunit): agonist; ChEMBL, TdgClinicalTrial
- CHRNB2 (cholinergic receptor nicotinic beta 2 subunit): agonist; ChEMBL, TdgClinicalTrial
- CHRNB4 (cholinergic receptor nicotinic beta 4 subunit): agonist; ChEMBL
